# abnormal bile duct development

Organism: Mus musculus
Source: Mouse Genome Informatics, Mammalian Phenotype annotations of single-gene genotypes

incomplete or aberrant differentiation of the channels that secrete bile from the liver to the gall bladder and intestines

Genes whose perturbation gives this phenotype (15):
- Notch2 (notch 2): Notch2<tm1Grid>/Notch2<tm1Grid> PMID:11861489
- Mks1 (MKS transition zone complex subunit 1): Mks1<krc>/Mks1<krc> PMID:19776033
- Pdx1 (pancreatic and duodenal homeobox 1): Pdx1<tm1Cvw>/Pdx1<tm1Cvw> PMID:8631275; Pdx1<tm2Cvw>/Pdx1<tm2Cvw> PMID:8631275
- Gpbar1 (G protein-coupled bile acid receptor 1): Gpbar1<tm1Gvas>/Gpbar1<tm1Gvas> PMID:16724960
- Hes1 (hes family bHLH transcription factor 1): Hes1<tm1Fgu>/Hes1<tm1Fgu> PMID:14702043; Hes1<tm1Fgu>/Hes1<tm1Fgu> PMID:19619492
- Pkhd1 (polycystic kidney and hepatic disease 1): Pkhd1<tm1Rbu>/Pkhd1<tm1Rbu> PMID:15830394; Pkhd1<tm1.1Ggg>/Pkhd1<tm1.1Ggg> PMID:17575307; Pkhd1<cyli>/Pkhd1<cyli> PMID:37584738
- Anks6 (ankyrin repeat and sterile alpha motif domain containing 6): Anks6<tm1d(KOMP)Wtsi>/Anks6<tm1d(KOMP)Wtsi> PMID:32886109
- Sox17 (SRY (sex determining region Y)-box 17): Sox17<tm1Sjm>/Sox17<tm1Sjm> PMID:19619492; Sox17<tm1Ysk>/Sox17<+> PMID:23293295
- Onecut2 (one cut domain, family member 2): Onecut2<tm1Flem>/Onecut2<tm1Flem> PMID:16103213
- B9d1 (B9 protein domain 1): B9d1<tm1a(EUCOMM)Wtsi>/B9d1<tm1a(EUCOMM)Wtsi> PMID:21763481
- Jag1 (jagged 1): Jag1<Ndr>/Jag1<Ndr> PMID:29162437
- Jun (Jun proto-oncogene, AP-1 transcription factor subunit): Jun<tm1Wag>/Jun<tm1Wag> PMID:8371760
- Rpgrip1l (Rpgrip1-like): Rpgrip1l<tm1Urt>/Rpgrip1l<tm1Urt> PMID:17558409
- Arl3 (ADP-ribosylation factor-like 3): Arl3<Gt(OST263303)Lex>/Arl3<Gt(OST263303)Lex> PMID:16565502
- Onecut1 (one cut domain, family member 1): Onecut1<tm1Flem>/Onecut1<tm1Flem> PMID:11934848

Identifier: MP:0002929
Parent terms: is a abnormal bile duct morphology; is a abnormal hepatobiliary system development
